# Joubert syndrome 10

Organism: Danio rerio
Source: Alliance of Genome Resources disease annotations
Evidence codes: IEA electronic annotation

A Joubert syndrome that has material basis in X-linked recessive inheritance of mutation in the OFD1 gene on chromosome Xp22.2.

Associated genes (1):
- ofd1 (OFD1 centriole and centriolar satellite protein): implicated via orthology, IEA based on OFD1 (Hsa)

Identifier: DOID:0110981
Synonyms: JBTS10
Parent terms: is a Joubert syndrome; is a X-linked recessive disease; is a Muscle Hypotonia
